Organism: Homo sapiens
Source: Harmonizome dataset HPO Gene-Disease Associations
Set type: phenotype
Association: gene-phenotype associations by mapping disease genes to disease phenotypes
Measurement: association by data aggregation

Genes (14):
NIPBL, TP63, B3GLCT, CHRNG, RIPK4, RAB3GAP2, ROR2, IRF6, SETBP1, UBE3B, WNT5A, FGFR2, ORC1, ORC4

Gene list: abnormality of the labia majora
An anomaly of the outer labia. (Human Phenotype Ontology, HP_0012881)
Link: http://compbio.charite.de/hpoweb/showterm?id=HP:0012881
